Organism: Canis lupus familiaris
Source: Gene Ontology annotations
Aspect: biological process
Evidence codes: IEA electronic annotation

Genes annotated directly: involved in, IEA (5):
- ALAD (aminolevulinate dehydratase)
- ALAS1 (5'-aminolevulinate synthase 1)
- ALAS2 (5'-aminolevulinate synthase 2)
- HMBS (hydroxymethylbilane synthase)
- UROS (uroporphyrinogen III synthase)

Further genes annotated to more specific terms (12):
- A0A8I3PHD0
- ABCB10 (ATP binding cassette subfamily B member 10)
- ABCB6 (ATP binding cassette subfamily B member 6)
- COX10 (cytochrome c oxidase assembly factor heme A:farnesyltransferase COX10)
- COX15 (cytochrome c oxidase assembly homolog COX15)
- CPOX (coproporphyrinogen oxidase)
- FECH (ferrochelatase)
- FLVCR1 (FLVCR choline and heme transporter 1)
- PGRMC1 (progesterone receptor membrane component 1)
- PPOX (protoporphyrinogen oxidase)
- RSAD1 (radical S-adenosyl methionine domain containing 1)
- UROD (uroporphyrinogen decarboxylase)

GO term: tetrapyrrole biosynthetic process
The chemical reactions and pathways leading to the formation of tetrapyrroles, natural pigments containing four pyrrole rings joined by one-carbon units linking position 2 of one pyrrole ring to position 5 of the next.
Identifier: GO:0033014
Synonyms: tetrapyrrole anabolism; tetrapyrrole biosynthesis; tetrapyrrole formation; tetrapyrrole synthesis
Parent terms: is a biosynthetic process; is a tetrapyrrole metabolic process
Child terms with annotated genes: porphyrin-containing compound biosynthetic process (17)
